# CREB phosphorylation through the activation of Ras

Organism: Homo sapiens
Source: Harmonizome dataset Reactome Pathways 2014
Set type: pathway

Genes (27):
- ACTN2 (actinin alpha 2)
- AKAP9 (A-kinase anchoring protein 9)
- BRAF (B-Raf proto-oncogene, serine/threonine kinase)
- CALM1 (calmodulin 1)
- CAMK2A (calcium/calmodulin dependent protein kinase II alpha)
- CAMK2B (calcium/calmodulin dependent protein kinase II beta)
- CAMK2D (calcium/calmodulin dependent protein kinase II delta)
- CAMK2G (calcium/calmodulin dependent protein kinase II gamma)
- CREB1 (cAMP responsive element binding protein 1)
- DLG4 (discs large MAGUK scaffold protein 4)
- GRIN1 (glutamate ionotropic receptor NMDA type subunit 1)
- GRIN2A (glutamate ionotropic receptor NMDA type subunit 2A)
- GRIN2B (glutamate ionotropic receptor NMDA type subunit 2B)
- GRIN2C (glutamate ionotropic receptor NMDA type subunit 2C)
- GRIN2D (glutamate ionotropic receptor NMDA type subunit 2D)
- HRAS (HRas proto-oncogene, GTPase)
- MAPK1 (mitogen-activated protein kinase 1)
- NEFL (neurofilament light chain)
- PDPK1 (3-phosphoinositide dependent protein kinase 1)
- RAF1 (Raf-1 proto-oncogene, serine/threonine kinase)
- RASGRF1 (Ras protein specific guanine nucleotide releasing factor 1)
- RASGRF2 (Ras protein specific guanine nucleotide releasing factor 2)
- RPS6KA1 (ribosomal protein S6 kinase A1)
- RPS6KA2 (ribosomal protein S6 kinase A2)
- RPS6KA3 (ribosomal protein S6 kinase A3)
- RPS6KA6 (ribosomal protein S6 kinase A6)
- RRAS (RAS related)

Link: http://www.reactome.org/PathwayBrowser/#/R-HSA-442742
